Organism: Homo sapiens
Source: Harmonizome dataset Pathway Commons Protein-Protein Interactions
Set type: interacting protein
Association: protein-protein associations from low-throughput or high-throughput protein-protein interaction data
Measurement: association by data aggregation

Genes (15):
- FUS (FUS DNA/RNA binding protein)
- GNA12 (G protein subunit alpha 12)
- GNA13 (G protein subunit alpha 13)
- LIMK1 (LIM domain kinase 1)
- LIMK2 (LIM domain kinase 2)
- MAPK8IP1 (mitogen-activated protein kinase 8 interacting protein 1)
- PTK2 (protein tyrosine kinase 2)
- RHOA (ras homolog family member A)
- RHOB (ras homolog family member B)
- RHOC (ras homolog family member C)
- SQSTM1 (sequestosome 1)
- TARDBP (TAR DNA binding protein)
- UBC (ubiquitin C)
- YWHAE (tyrosine 3-monooxygenase/tryptophan 5-monooxygenase activation protein epsilon)
- YWHAH (tyrosine 3-monooxygenase/tryptophan 5-monooxygenase activation protein eta)

Gene list: ARHGEF28
Rho guanine nucleotide exchange factor (GEF) 28. This gene encodes a member of the Rho guanine nucleotide exchange factor family. The encoded protein interacts with low molecular weight neurofilament mRNA and may be involved in the formation of amyotrophic lateral sclerosis neurofilament aggregates. Alternate splicing results in multiple transcript variants.[provided by RefSeq, Apr 2010] (NCBI Entrez Gene Database, 64283)
Link: http://www.ncbi.nlm.nih.gov/gene/64283
